# 12460921-Table2

Organism: Homo sapiens
Source: Harmonizome dataset GeneSigDB Published Gene Signatures
Set type: PubMedID
Association: gene-PubMedID associations by PubMedID of publication reporting gene signature
Measurement: association by data aggregation

Genes (51):
MYO1A, TFF1, SIDT2, CYP3A5, ALDOB, EVL, TFF2, HCFC2, RNASE1, CYP2C9, CYP3A7, CDS1, TMT1A, TMEM184C, SURF4, PXMP2, EEF1E1, REG1A, ATP2A3, CLDN23, FCGBP, RBP2, APOA4, CBLIF, RAB32,
ADH1C, ADH1A, MAL, MT1E, NOS2, FBP1, MTTP, CA2, MGAM, KLF7, GPAT3, APOB, KHK, CXCL17, RGMB, ALDH3A1, ANPEP, ATP4B, SFTPC, CENPI, PLA1A, CRYM, IGHM, PGC, STAM2,
GKN1

Study: PMID:12460921
Link: http://genesigdb.org/genesigdb/signaturedetail.jsp?signatureId=12460921-Table2
